Transcription factor: SOX15 (SRY-box transcription factor 15)
Species: Homo sapiens
Database: ChEA3 tissue library, prostate
Content: genes co-expressed with the factor in samples of this tissue

Co-expressed genes (300):
GJB3, S100A14, ANXA8, SFN, PDLIM1, FGFBP1, KRT17, BNC1, ST6GALNAC2, TNS4, KRT14, GSTP1, GNA15, S100A2, KRT17P3, GSDME, COL17A1, IL20RB, CAV2, SERPINB5, GPR87, PLEK2, TMEM154, LPAR5, KRT17P6,
ANXA8L1, CALML3, CLTB, EFNB1, TMEM40, GJB5, NTF4, AREG, RAB7B, FEZ1, DEPDC7, IL1A, CLMB, CDH3, CAPG, CARD10, PERP, SLC31A2, NECTIN1, HOMER3, KRT16P4, KRT16, KRT9, PPP1R14C, PYCARD,
SLC38A5, ZBED2, CYP27B1, DLK2, KRT5, ARL4D, CAPNS2, ARPC2, ETHE1, DUSP7, TRIM29, TP63, CAV1, FSCN1, TBC1D2, MOB3B, RAC2, MMP28, CLCA2, THSD1, HOXD11, LIMA1, FSTL3, FOLR3, ITGB4,
TGFA, PLP2, GJB6, L1CAM, SLC6A15, CSTA, ARL4C, PCSK9, GJB2, CD82, SDC1, PTHLH, RHOD, BICD2, DSC3, TNFRSF6B, C1orf74, SPHK1, TPBG, NIPAL4, PI4K2A, KRT19, IL18, FERMT1, PGAP4,
TRIP6, SERINC2, SNAI2, RNF128, PKP2, CLIC3, KRT6B, MICALL1, RP11-989E6.13, EPGN, PORCN, CERS3, GSDMC, WNT7A, TGM1, S100A16, RAB38, HES2, DAPP1, SLC2A9, CTC-518B2.8, AJUBA, IFI27L2, CBLC, C7orf57,
HTR7, RGS20, S100A10, CITED4, ADGRF4, FGF11, ZFP57, KRT6A, AVPI1, LAMC2, RTKN, TMEM256-PLSCR3, TRIM7, CRCT1, ERCC1, AMIGO2, RP11-1223D19.6, PPP1R13L, ARHGEF4, SERPINB12, LYPD3, KRT16P6, SH3BP1, RIN1, DUSP14,
KLK8, EREG, EHD2, TNFRSF12A, AFAP1L2, IER3, MISP, HSF2BP, S100A11, DSE, PREP, KLK9, CAPN1, TUBB6, RARG, ANXA3, KLK7, TRAF3IP2, SOWAHC, MT2A, MSMO1, ITGB6, SACK1B, PLCD3, CNN2,
MDFI, CPA4, SERPINE2, RAET1G, G0S2, BAK1, LAMB3, KRT31, GJB4, STK17A, CTSV, IVL, SPRR2D, SERPINB13, LGALS9B, NRG1, PDLIM4, HR, AC004231.7, KRT16P5, TUBA4A, FST, STK24, RAB32, MEAK7,
TMBIM1, OAT, PHLDA2, TINAGL1, OR3A1, DGKA, CDH13, CAST, SDC4, C19orf33, IKBIP, SLC2A1, OR3A2, CASP1, VDR, IL1RN, UPP1, LAMA3, HNRNPA1P33, RP11-7F17.1, LGALS1, RAP1GDS1, RND3, KCTD11, KLK10,
PRICKLE3, FAT2, ZNF385A, CTB-60B18.22, DUSP6, ITGA6, JUP, ACOT7, FTSJ1, PRNP, COL4A6, AKIRIN2, DUOXA1, HOXD10, ACSL4, SERPINB8, TMEM102, IRF6, PLCH2, PGF, PTPRZ1, TENT5B, FXYD5, DSG3, CH507-42P11.2,
S1PR5, OSBPL3, LRRC8A, IER5, PPL, KRT17P2, CPA2, LPCAT2, FBXO39, NT5E, CES2, CGB7, PROCR, TFPI2, PHLDA1, DMKN, DRC11, OCIAD2, NSDHL, SYK, GPR15LG, ANXA1, KLC3, RP11-114H23.3, VEGFC,
GSTO1, UNGP3, PPP1R18, ANXA2, KRT7, ATP5MC1P6, OR1R1, CDHR1, CD109, TMLHE, AKR1B10, GLTP, STN1, STARD4, IGSF3, RPSAP52, SIRPA, CA2, COTL1, LGALS7B, RPP25, PRKCQ, RTTN, DERA, PDCD1LG2
